# Hexosamine Pathway in Diabetic Microangiopathy

Organism: Homo sapiens
Source: Enrichr library Elsevier Pathway Collection
Set type: genes taking part in a curated pathway
Resource: http://www.transgene.ru/disease-pathways/

Genes (11):
GFPT1, GNPNAT1, GPI, OGT, PGM3, PLAT, PLAU, SERPINE1, SP1, TGFB1, UAP1
